Organism: Drosophila melanogaster
Source: GTRD 18.06
Method: at least one ChIP-seq meta-cluster of the factor in the promoter, -1000 to +100 bp from the transcription start site

Bound genes (197):
Alg3, CG3609, sds22, mRpS10, goe, CG11247, SkpA, sti, RhoGAP71E, jigr1, tamo, Jwa, Elp5, CG7737, Act5C, Reps, lncRNA:CR44867, Cnx99A, par-6, sloth1, CG9399, asRNA:CR44512, nxf4, Art3, FBgn0260441,
CG1275, blw, CG31789, snoRNA:Psi28S-1232, CG17896, CG14968, RasGAP1, CG18622, ninaG, Tcs5, for, nebu, Zfrp8, Hmt4-20, Gprk2, mrj, Gs2, pre-mod(mdg4)-X, Brf, CG9147, CG3437, CG10413, CG1635, bcd, Lon,
sgll, MFS10, Trmt6, FBgn0036999, CG14965, SMC2, Hsp27, l(2)gd1, CG8188, CIA30, lncRNA:CR42794, CG8320, Unr, Reph, eIF6, CG7656, ph-d, cm, lncRNA:CR44895, CG18128, RabGGTa, CG8079, CG1354, mRpS23, CG13018,
CG6966, chb, fok, GstE13, zf30C, alc, CG5973, Hr96, CG33170, CG14100, CBP, CG15390, mrt, CG33169, Fem-1, Lmpt, asRNA:CR45928, sls, CG11857, InR, Ac78C, mRpL41, CG44286, CG3552, CG31431,
Ssl1, Sry-delta, Adk2, org-1, CG13501, tun, dco, Phyhd1, lncRNA:CR31840, SLIRP2, D19B, tank, CHMP2B, moody, Vha16-5, didum, sloth2, magu, Fbw5, CG1607, Msp300, Sptz, snoRNA:Me28S-A774b, CG12194, snoRNA:Me28S-A774a,
CG13921, Polr2H, Hsp83, CG32115, Ercc1, tral, Chro, CG12316, CG14762, CG2930, pre-mod(mdg4)-U, CG43658, Pex11ab, RpL17, CG7379, CG13016, hpo, lncRNA:CR45668, yin, CG13896, CG31174, CG8892, CG7601, bgcn, Syx4,
TRAM, ph-p, Ent2, l(1)G0320, CG6833, CG43293, CG12299, CG15120, dpa, Rbsn-5, pre-mod(mdg4)-AB, pre-mod(mdg4)-AE, pre-mod(mdg4)-AD, cnn, lncRNA:CR44619, CG8788, CG2993, CG42260, eIF2Bbeta, EMC6, pre-mod(mdg4)-Y, mtSSB, cact, CG34126, pre-mod(mdg4)-W,
Ugalt, PNPase, mir-4981, pre-mod(mdg4)-V, lncRNA:CR31044, RpS28b, PAPLA1, pre-mod(mdg4)-E, scaRNA:MeU1b-A234, Mkk4, pre-mod(mdg4)-C, PIG-F, htk, CG3009, lncRNA:CR44366, CG8249, CG10479, CG17778, CAP, CenG1A, lncRNA:CR44810, Ptpmeg2

Factor: CG8944 (uncharacterized protein)
